Organism: Homo sapiens
Source: ChEA3 tissue library, cervix
Content: genes co-expressed with the factor in samples of this tissue

Co-expressed genes (300):
FER, AASDH, MYNN, BDP1, FSD1L, CEP83, THUMPD2, CCDC144CP, PUM3, USP45, MTHFD2L, NPAT, COG5, TRMT11, MTBP, LINS1, SMC5, CHD9, ZNF644, ERCC6L2, KIAA0586, ZNF292, BRAF, LPAL2, ZNF559,
GCSAML, ETNK1, SMCHD1, THOC2, DCP2, CHORDC1, ANKRD49, PHAF1, PRDM7, MKLN1, IPO11, TFAM, SLC49A4, ARID2, VTI1A, ODCP, NOC3L, ARHGAP10, ANKRD36B, PTBP2, CHD1, RSPRY1, DDHD1, TERF1, ACOXL,
ADAM3A, MED13, RSRC2, MSL2, AC092881.1, ATAD2B, U2SURP, CPAP, MCM9, OARD1, SRSF5, RUFY2, SHOC1, TAS2R64P, SLC25A40, IARS2P1, TEFM, MFN1, RP11-325P15.2, ZBED11, WNK3, UBE3D, ELMOD2, TRNAU1AP, BRCA2,
RP11-347H15.5, CCT6A3P, AFG2A, RNF111, GPR26, BCLAF1, POC1B, FNIP1, RP11-406H23.5, SRSF7, TTC32, EFCAB5, AKAP9, ZNF451, CALN1, TADA2A, OFD1, PTCH2, HIVEP1, LTN1, CENPCP1, DDX18, DMTF1, DDX55, DOP1A,
NPM1P22, RP11-107K17.2, ZNF81, RP3-406A7.3, PTPN4, KRT18P59, HAUS3, RANBP2, RPS19P1, NOL8, ZBED5, TAF1D, FUT1, LMBR1, PRP4K, SPATA6L, PON1, MBD4, TAS2R50, BRWD1, ZNF714, SHCBP1L, RP11-345J4.5, UBE3A, CNOT2,
CTD-2026D20.3, NDUFB5P1, RPL26P35, CEP63, RP5-1107A17.2, ZNF90P1, OPRM1, OSGEP, RP11-163E9.2, GPR22, LCORL, PHIP, VPS13A, CCDC144A, ZBED6, NANOGNB, KIF3A, PCNX4, CTD-2370N5.3, AC159540.14, SF3B1, SCAI, SNX13, TUT7, SKIL,
TPM3P9, MRE11, CEP95, RHOXF2, CEP290, CEBPZ, REST, CCDC88A, FANCB, HNRNPA1P32, ANKRD36, GK5, AC012065.5, USF3, TPP2, SNX29P1, MTCO3P21, STK3, SERPINA10, RP11-797J4.1, AC083875.2, RPS6P16, TRMO, RP11-757G14.3, USP34,
PRDX3P1, E2F6, PRPF40A, RP11-941H19.1, RP11-556O9.4, CCT6A2P, RP11-57C19.2, TYW1, SECISBP2, FAM76B, RPLP1P13, ZNF281, RAPGEF6, RP13-383K5.4, GEN1, SLC7A13, TENT2, PUS7L, AC093107.7, ARPC3P2, TEX10, CEP162, WEE1, SGMS1, NAA25,
RP11-673D15.8, SUPT20H, SP4, RP11-1109M24.13, RP1-313L4.4, ATM, ZNF728, CCDC66, AKNAD1, HNRNPA1P35, ESF1, SRBD1, AC013429.5, AP1B1P1, AC013429.4, FRG2B, NEMP2, STMND1, RPS3AP35, CENPC, PCF11, STAG3L2, ARHGAP26, AC093166.1, RPL21P12,
RPL9P32, ALG6, YWHAZP2, WDR35, SGTB, RPL17P25, N4BP2, RPL35AP26, FCRL1, SLC35F5, SACK1A, TAS2R15P, RP11-288G3.3, TERF1P1, NRBF2P1, ZDHHC6, ASB15, RPL35AP19, RP11-696L21.2, TERF1P4, CFAP206, UBE3AP2, RP11-112N19.1, TERF1P3, CTD-2651B20.2,
UBN2, RP11-310A13.2, RP11-235D19.2, RPS23P3, ADAM17, AP000641.1, RPS3AP4, CHORDC2P, RP11-781E19.1, RP11-478B9.2, HMGB2P1, AP000343.1, RPS17P13, HNRNPCP8, HMGB1P29, ZNF723, ATR, RP11-478H16.1, ZNF121, RP11-297B17.2, RPL7P12, RP11-543B16.1, RP1-228H13.2, RALGAPA1, UBA52P3,
TPM3P7, RP11-32B5.1, EPS15P1, FAM120A2P, DGKE, RP11-366M4.1, RPL21P133, RP11-7G12.1, RP11-864J10.2, TRAV27, RP11-51L5.2, RP11-701I24.1, RPL10L, ZNF148, RPL31P61, ZGRF1, RP11-147K6.1, TTC14, CYTL1, RP11-289A15.1, RP11-69M1.3, RP11-313P13.4, EIF4A2, RP11-395C3.1, XPO4

Transcription factor: ZNF800 (zinc finger protein 800)
